Pathway: BIOCARTA_ERBB3_PATHWAY
Species: Homo sapiens
Database: MSigDB C2, Enrichment Map gene sets

Genes (5):
ERBB3, EGF, UBE2D1, EGFR, NRG1
